Organism: Mus musculus
Source: MSigDB 2026.2.Mm, Mammalian Phenotype Ontology

Members (9):
- Ahdc1 (AT hook, DNA binding motif, containing 1)
- Col17a1 (collagen, type XVII, alpha 1)
- Col7a1 (collagen, type VII, alpha 1)
- Dsp (desmoplakin)
- Itgb4 (integrin beta 4)
- Lamb3 (laminin, beta 3)
- Lamc2 (laminin, gamma 2)
- Plec (plectin)
- Trp63 (transformation related protein 63)

Set: MP_DERMAL_EPIDERMAL_SEPARATION
the appearance of gaps or clefts in the normally continuous junctional interface between the dermis and epidermis
Exact source: MP:0011160
